proton motive force-driven mitochondrial ATP synthesis
Nakaseomyces glabratus CBS 138, Gene Ontology annotations

The chemical reactions and pathways resulting in the formation of ATP driven by transport of protons across a mitochondrial membrane to generate an electrochemical gradient (proton-motive force).

Identifier: GO:0042776
Parent terms: is a proton motive force-driven ATP synthesis; part of oxidative phosphorylation
Aspect: biological process
Evidence codes: IEA electronic annotation

Genes annotated directly (1):
- ATP2 (F1F0 ATP synthase subunit beta): acts upstream of or within, IEA
